Organism: Homo sapiens
Source: Harmonizome dataset DisGeNET Gene-Phenotype Associations
Set type: phenotype
Association: gene-phenotype associations curated from genetic association studies
Measurement: genetic association by data aggregation from genome-wide association and other genetic association studies

Genes (48):
PHGDH SMG9 TBX6 IFT122 NID1 TSC2 RIPPLY2 PSAT1 NRAS SUFU TSC1 DLL3 ATP7A TSLIG3C IFT43 CTSK ALX4 IGF2 TWIST1 KIF7 HRAS CDKN1C MED12 NOTCH2 GLI3
PIGN MYCN WDR35 MESP2 KRAS ITCH LFNG IFT52 ERF FLNB PIGA TFAP2B FLNA IFT81 KCNQ1 HES7 KAT6B PLAGL1 WASHC5 CCDC22 TBC1D24 MOGS WDR19

Gene list: Prominent Occiput
Increased convexity of the occiput (posterior part of the skull). (Human Phenotype Ontology, HP_0000269)
Link: https://www.disgenet.org/browser/0/1/0/C1853737
